# Endothelial cell, Pancreas, Pancreatic adenocarcinoma

Organism: Mus musculus
Source: CellMarker 2.0
Tissue: Pancreas
Condition: Pancreatic adenocarcinoma

Marker genes (1):
- Pecam1 (platelet/endothelial cell adhesion molecule 1): experiment (PMID 31585939)

Cell Ontology: CL:0000115
Papers: Absence of HIF1A Leads to Glycogen Accumulation and an Inflammatory Response That Enables Pancreatic Tumor Growth. Cancer research 2019 (PMID 31585939)
